PMC6139224-7342472.f3.xlsx-Upregulated probes-Supplementary Table 2-4 List Of Up-Regulated Probes
Homo sapiens, Enrichr library Rummagene signatures

Study: PMC6139224
Set type: gene sets mined from supplementary tables of open-access papers
Resource: https://rummagene.com/

Labelled up (201):
ABCA13, ACP3, ACVRL1, ADAMTSL4, ADAP2, ADM, AGPAT2, AGTRAP, ALDH3B1, AMY1A, AMY1B, AMY1C, AMY2A, AMY2B, ANG, ANKRD33, ARG1, ASGR2, ATP6V0B, BEX1, BEX2, BLVRB, BPI, BRI3, BST1,
BST2, C1QA, C1QB, C1QC, C2, C3AR1, C5AR1, CCR1, CD163, CD177, CD33, CDA, CDC42EP2, CEACAM1, CEACAM5, CEACAM6, CEACAM7, CEBPD, CEBPE, CFP, CHST13, CLEC3B, CLEC4D, COL17A1, CSTA,
CTSG, CTSZ, CYSTM1, DEFA5, DOK3, DSC2, DYSF, ECHDC3, ECM1, EFCAB11, ELANE, FAH, FBN2, FCGR1A, FCGR1BP, FCN1, FCN2, FPR1, FXYD6, FXYD6P3, GASK1B, GNA15, GPBAR1, GRIP2, GRN,
H1-0, H2AC18, H2AC19, H2AC20, HCK, HK3, HOMER3, HP, HPR, HPSE, HSPA1A, IFI27, IFI27L1, IFI27L2, IFI30, IFI35, IFITM2, IFITM3, IGFBP2, IGSF6, KIAA0319L, KLHDC8B, LCN2, LILRA5, LMO2,
LRG1, LRP3, LST1, LTBR, LY96, MAFB, MCEMP1, MEFV, MGST1, MS4A4A, MS4A4E, MSRB1, MYBPC3, MYL9, NACC2, NCF2, NCF4, NECTIN2, NFE2, NIBAN2, NLRP12, NOD2, OAF, OLFM4, OPLAH,
ORM1, ORM2, OSCAR, OTOF, P2RY2, PAQR4, PDLIM7, PFKFB4, PILRB, PKD2L1, PLAUR, PLBD1, PLXNB2, PNPLA1, PRAM1, PSG1, PSG3, PSG4, PSG6, PSG7, PSG8, PSG9, PYCARD, QSOX1, RAB34,
RAB44, RBM47, RBP7, RENBP, RHOB, RIN2, RNASE1, RNASE2, RNASE3, RNF135, ROGDI, ROPN1L, RRAGD, S100A11, SAMD4A, SERPINB2, SERTAD1, SIGLEC10, SIGLEC11, SIGLEC14, SIGLEC16, SIGLEC5, SIGLEC6, SIRPA, SLC11A1,
SLC16A3, SLC22A4, SLPI, SMARCD3, SMCO4, SPI1, SULT1A1, SULT1A2, SULT1A3, SULT1A4, TACSTD2, TBC1D2, TCN2, TGM2, THEMIS2, TMEM167A, TNFSF13B, TOR4A, TRIM7, TSPO, TTYH3, TYMP, UBTD1, UNC93B1, YIF1B,
ZYX
